Organism: Homo sapiens
Source: Probes & Drugs

Targets (5):
- GPR35 (G protein-coupled receptor 35): cellular pActivity 5.35
- DNMT1 (DNA methyltransferase 1): biochemical pActivity 6.52
- ERVW-4 (endogenous retrovirus group W member 4): biochemical pActivity 4.19
- SSSIM: biochemical pActivity 4.27
- DNMT3A (DNA methyltransferase 3 alpha): biochemical pActivity 4.3

Compound: LACCAIC ACID A
